# Marijuana Abuse

Organism: Homo sapiens
Source: Enrichr library DisGeNET
Set type: genes associated with a disease
Resource: https://www.disgenet.org

Genes (61):
ABCA1, ABCB1, ACKR3, ADGRL4, ADRA1A, ADRA2B, AKT1, ANKK1, APOL2, BDNF, BFSP2, BRS3, CADM2, CALM1, CALM2, CALM3, CAMK2B, CHPT1, CHRM5, CHRNA7, CNR1, CNR2, COMT, CXCR6, CYP2A6,
DHDDS, DRD2, DRD4, EDNRA, EGFR, ESR1, FAAH, FDFT1, GABRA2, GAL, GCC1, GPR42, GPR55, HCRT, HIPK2, HPRT1, IL1B, LPAR2, MAPK14, MGLL, NCAM1, NRG1, OPRM1, PDYN, PENK,
PTGS2, RGS17, RGS20, SCARB1, SLC6A4, SMC2, SSTR4, TP53, TRIB3, TRPV1, WAS
